Gene list: bioavailability
Species: Homo sapiens
Database: Harmonizome dataset GeneRIF Biological Term Annotations
Set type: biological term
Association: gene-biological term associations from literature-supported statements describing functions of genes
Measurement: association by literature curation

Genes (94):
- ABCB1 (ATP binding cassette subfamily B member 1)
- ABCC2 (ATP binding cassette subfamily C member 2)
- ABCG2 (ATP binding cassette subfamily G member 2 (JR blood group))
- ACHE (acetylcholinesterase (Yt blood group))
- ACKR3 (atypical chemokine receptor 3)
- ADAM12 (ADAM metallopeptidase domain 12)
- ADAM28 (ADAM metallopeptidase domain 28)
- AGT (angiotensinogen)
- APOE (apolipoprotein E)
- BCHE (butyrylcholinesterase)
- BDNF (brain derived neurotrophic factor)
- BMP2 (bone morphogenetic protein 2)
- CBR1 (carbonyl reductase 1)
- CCL2 (C-C motif chemokine ligand 2)
- CCN1 (cellular communication network factor 1)
- CCN6 (cellular communication network factor 6)
- CX3CL1 (C-X3-C motif chemokine ligand 1)
- CXCL12 (C-X-C motif chemokine ligand 12)
- CXCR3 (C-X-C motif chemokine receptor 3)
- CYP19A1 (cytochrome P450 family 19 subfamily A member 1)
- CYP24A1 (cytochrome P450 family 24 subfamily A member 1)
- CYP2C19 (cytochrome P450 family 2 subfamily C member 19)
- CYP3A4 (cytochrome P450 family 3 subfamily A member 4)
- CYP3A5 (cytochrome P450 family 3 subfamily A member 5)
- DHFR (dihydrofolate reductase)
- DIO2 (iodothyronine deiodinase 2)
- DIO3 (iodothyronine deiodinase 3)
- DLG1 (discs large MAGUK scaffold protein 1)
- EDN1 (endothelin 1)
- EGF (epidermal growth factor)
- ENG (endoglin)
- F8 (coagulation factor VIII)
- FBN1 (fibrillin 1)
- FGF2 (fibroblast growth factor 2)
- GC (GC vitamin D binding protein)
- GCH1 (GTP cyclohydrolase 1)
- GHR (growth hormone receptor)
- GP6 (glycoprotein VI platelet)
- HAMP (hepcidin antimicrobial peptide)
- HLA-G (major histocompatibility complex, class I, G)
- HP (haptoglobin)
- IGF1 (insulin like growth factor 1)
- IGFBP1 (insulin like growth factor binding protein 1)
- IGFBP3 (insulin like growth factor binding protein 3)
- IGFBP4 (insulin like growth factor binding protein 4)
- IGFBP5 (insulin like growth factor binding protein 5)
- IL4 (interleukin 4)
- IL5 (interleukin 5)
- IL6 (interleukin 6)
- IPO13 (importin 13)
- ITGA2 (integrin subunit alpha 2)
- ITGB1 (integrin subunit beta 1)
- IYD (iodotyrosine deiodinase)
- KLK12 (kallikrein related peptidase 12)
- LRRC32 (leucine rich repeat containing 32)
- LTBP4 (latent transforming growth factor beta binding protein 4)
- LTBR (lymphotoxin beta receptor)
- MMP9 (matrix metallopeptidase 9)
- MPO (myeloperoxidase)
- MT2A (metallothionein 2A)
- MX1 (MX dynamin like GTPase 1)
- NAT2 (N-acetyltransferase 2)
- NOS2 (nitric oxide synthase 2)
- NOS3 (nitric oxide synthase 3)
- PAPPA (pappalysin 1)
- PAPPA2 (pappalysin 2)
- PARP1 (poly(ADP-ribose) polymerase 1)
- PCSK5 (proprotein convertase subtilisin/kexin type 5)
- PDE7B (phosphodiesterase 7B)
- PGF (placental growth factor)
- PON1 (paraoxonase 1)
- PPARA (peroxisome proliferator activated receptor alpha)
- RLN2 (relaxin 2)
- SHBG (sex hormone binding globulin)
- SHC1 (SHC adaptor protein 1)
- SLC11A2 (solute carrier family 11 member 2)
- SLC15A1 (solute carrier family 15 member 1)
- SLC16A3 (solute carrier family 16 member 3)
- SLC16A7 (solute carrier family 16 member 7)
- SLC23A1 (solute carrier family 23 member 1)
- SLC29A1 (solute carrier family 29 member 1 (Augustine blood group))
- SLC6A3 (solute carrier family 6 member 3)
- SLC6A4 (solute carrier family 6 member 4)
- SOD3 (superoxide dismutase 3)
- SORT1 (sortilin 1)
- TARDBP (TAR DNA binding protein)
- TGFA (transforming growth factor alpha)
- TGFB1 (transforming growth factor beta 1)
- THBS1 (thrombospondin 1)
- TNF (tumor necrosis factor)
- TNFSF10 (TNF superfamily member 10)
- TNFSF14 (TNF superfamily member 14)
- TXNIP (thioredoxin interacting protein)
- VEGFA (vascular endothelial growth factor A)
